Organism: Homo sapiens
Source: Human Phenotype Ontology gene annotations

Genes with this phenotype in their diseases (12):
- DEF6 (DEF6 guanine nucleotide exchange factor): immunodeficiency 87 and autoimmunity (OMIM:619573, 1/3)
- DES (desmin): myofibrillar myopathy 1 (OMIM:601419, 2/7)
- EMD (emerin): dilated cardiomyopathy 3C (OMIM:301163, 3/3)
- GRIN1 (glutamate ionotropic receptor NMDA type subunit 1): developmental and epileptic encephalopathy 101 (OMIM:619814, 1/1)
- LMNA (lamin A/C): dilated cardiomyopathy 1A (OMIM:115200, 5/40)
- MT-ATP8 (mitochondrially encoded ATP synthase 8): Kearns-Sayre syndrome (ORPHA:480, very frequent)
- MT-TL1 (mitochondrially encoded tRNA leucine 1 (UUA/G)): Kearns-Sayre syndrome (ORPHA:480, very frequent)
- MYL4 (myosin light chain 4): atrial fibrillation, familial, 18 (OMIM:617280, 1/6)
- PRKG2 (protein kinase cGMP-dependent 2): acromesomelic dysplasia 4 (OMIM:619636, 1/2)
- PTPN11 (protein tyrosine phosphatase non-receptor type 11): LEOPARD syndrome 1 (OMIM:151100)
- RRM2B (ribonucleotide reductase regulatory TP53 inducible subunit M2B): Kearns-Sayre syndrome (ORPHA:480, very frequent)
- TBX5 (T-box transcription factor 5): Holt-Oram syndrome (OMIM:142900, 1/1)

Further genes annotated to more specific terms (1):
SCN5A

Phenotype: Third degree atrioventricular block
Third-degree atrioventricular (AV) block (also referred to as complete heart block) is the complete dissociation of the atria and the ventricles. Third-degree AV block exists when more P waves than QRS complexes exist and no relationship (no conduction) exists between them.
Identifier: HP:0001709
Synonyms: Complete heart block
Parent terms: is a Atrioventricular block
Child terms with annotated genes: Complete heart block with broad QRS complexes (1)
